Organism: Homo sapiens
Source: Harmonizome dataset WikiPathways Pathways 2024
Set type: pathway
Association: protein-pathway associations from curated pathways
Measurement: association by literature curation

Genes (62):
HLA-E, PSMA6, HLA-F, RPN1, PSMB4, HLA-C, PSMD5, PSMC5, PSMC1, PSME3, PSMB1, IFNG, UBE2D3, PSMD4, PSMD1, PSMB6, PSMD9, PSMA7, UBA1, PSMC3, PSMD12, PSMA1, PSMB3, PSMA3, PSMD11,
UBA7, PSMD7, RPN2, PSMD6, UBE2D1, PSMA4, PSME2, PSMB5, HLA-A, PSMB2, H2AZ1, PSMC4, PSMC2, PSMD10, PSMA2, PSMA5, NEDD4, PSMB8, PSMD2, UCHL1, UBC, PSMD3, UCHL3, PSMD8, H2AC4,
PSMB10, PSME1, UBB, HLA-G, PSMC6, UBE2B, PSMD13, PSMB7, H2AX, HLA-B, UBE2D2, PSMB9

Gene set: Proteasome degradation
Link: https://www.wikipathways.org/pathways/WP183.html
